ubiquitin ligase activator activity
Schizosaccharomyces pombe, Gene Ontology annotations

Binds to and increases the activity of a ubiquitin ligase.

Identifier: GO:1990757
Parent terms: is a ubiquitin-protein transferase activator activity
Aspect: molecular function
Evidence codes: EXP inferred from experiment; IBA biological aspect of ancestor; IDA direct assay; IMP mutant phenotype

Genes annotated directly (6):
- srw1 (substrate-specific mitotic G1 APC coactivator Srw1/Ste9): enables, IMP (happens during mitotic G1 phase; has input anaphase-promoting complex; part of cellular response to nitrogen starvation; part of negative regulation of G1/S transition of mitotic cell cycle) PMID:10921876; IMP (happens during mitotic G1 phase; has input anaphase-promoting complex) PMID:10921878; IDA (has input anaphase-promoting complex) PMID:21389117; IBA
- pex12 (ubiquitin-protein ligase E3): enables, IBA
- mfr1 (ubiquitin ligase Mfr1): enables, IDA (has input anaphase-promoting complex; part of regulation of metaphase/anaphase transition of meiotic cell cycle) PMID:21389117; IBA
- slp1 (ubiquitin ligase Slp1): enables, EXP (happens during metaphase/anaphase transition of meiosis I; has input anaphase-promoting complex) PMID:21389117; EXP (has input anaphase-promoting complex; part of metaphase/anaphase transition of meiosis II) PMID:21389117; IDA PMID:26882497; IBA
- fzr3 (meiotic fizzy-related APC coactivator Fzr3): enables, IBA
- fzr2 (meiotic fizzy-related APC coactivator Fzr2): enables, IDA (has input anaphase-promoting complex) PMID:21389117; IBA
